# 5,7-Dimethoxyflavone CTD 00002502

Organism: Homo sapiens
Source: Enrichr library DSigDB
Set type: genes related to a drug: targets, kinase assay hits, perturbation signatures and literature links
Resource: http://tanlab.ucdenver.edu/DSigDB/DSigDBv1.0/

Genes (12):
- CYP1B1 (cytochrome P450 family 1 subfamily B member 1)
- HCRTR1 (hypocretin receptor 1)
- CASP3 (caspase 3)
- SENP7 (SUMO specific peptidase 7)
- TDP1 (tyrosyl-DNA phosphodiesterase 1)
- SENP8 (SUMO peptidase family member, NEDD8 specific)
- NR0B1 (nuclear receptor subfamily 0 group B member 1)
- ATAD5 (ATPase family AAA domain containing 5)
- DLD (dihydrolipoamide dehydrogenase)
- BRCA1 (BRCA1 DNA repair associated)
- CYP1A1 (cytochrome P450 family 1 subfamily A member 1)
- SENP6 (SUMO specific peptidase 6)
